C10orf67 (Homo sapiens): relations recorded in curated interaction databases

C10orf67 interacts with ACSF2 (IntAct/BioGRID) [PMID 32296183]; ALOX5 (IntAct/BioGRID) [PMID 32296183]; BCL2L1 (IntAct/BioGRID) [PMID 32296183]; BCL2L2 (IntAct/BioGRID) [PMID 32296183]; BCL2L2-PABPN1 (IntAct/BioGRID) [PMID 32296183]; BMI1 (IntAct) [PMID 34316702]; NOD2 (BioGRID) [PMID 27812135]; ORMDL3 (IntAct/BioGRID) [PMID 32296183]; SEC22A (IntAct/BioGRID) [PMID 32296183]; SYT16 (IntAct/BioGRID) [PMID 32296183]; TMED8 (IntAct/BioGRID) [PMID 32296183]; TMEM14B (IntAct/BioGRID) [PMID 32296183]; TMEM19 (IntAct/BioGRID) [PMID 32296183]; TMEM208 (IntAct/BioGRID) [PMID 32296183]; TNF (IntAct/BioGRID) [PMID 32296183].